Organism: Homo sapiens
Source: Harmonizome dataset GWASdb SNP-Phenotype Associations
Set type: phenotype
Association: gene-phenotype associations by manual GWAS curation
Measurement: genetic association by data aggregation from genome-wide association and other genetic association studies

Genes (1115):
HLA-DRA, IL23R, TAS2R38, STAT4, FGFR2, TSBP1, LPP, ATG16L1, NOTCH4, ADK, TNXB, BLTP1, CHRNA3, OTUD3, TAP2, ATXN2, HMGA2, ITGAM, HLA-DPA1, ERBB3, CLEC16A, BAG6, MCCD1, CARINH, HLA-F-AS1,
EHMT2, CACNA1S, HLA-DMB, C2, NAA25, CD58, CSMD1, NKX2-3, KITLG, GLIS3, ETS1, PRKD2, CTSH, HLA-DQA2, HLA-DQB2, RAD51B, SP140, IL13, HLA-DRB4, EVI5, TAGAP, ZGPAT, MSMB, JAZF1, CFB,
HLA-DQA1, SMAD7, TRAF1, TNFRSF1A, CDK10, TNFSF14, AHI1, HYKK, RBFOX1, TNPO3, LACC1, ANKRD55, BTNL2, POU5F1, PUS10, TNIP1, TNFAIP3, GSDMB, CEP43, MST1, MMEL1, ALDH2, ADH1B, BACH2, ITGA6,
SOX5, CD86, MSRB3, SIRPG, CD247, KCNMA1, IL2RA, HLA-DMA, CCR6, CD69, IFIH1, ARID5B, CTNND2, IGF2BP1, CYP24A1, CTNNA3, FHIT, METTL1, CDSN, PSORS1C1, CTLA4, OPCML, APOM, IRF4, BMP4,
CBLB, STAT3, GRIK1, BBS9, PTPN2, TNFSF15, TCF19, KIF1B, SLC30A7, IKZF1, BANK1, TEX14, PCSK5, PRH1-PRR4, ST6GALNAC3, HLA-F, RNF5, BRD2, NCOA5, SPRED2, PPT2, CDKAL1, ZMIZ1, DDX39B, STAT2,
LOC100506459, ITLN1, HNF1B, INAVA, AGAP2, HORMAD2, ATXN2L, SBNO2, DHX16, ICOSLG, CDKN2B-AS1, AGER, MALT1, BARD1, RTEL1, TIMMDC1, PHACTR2, RHPN2, IGF2, CD6, TERT, AK5, PHRF1, MAPK1, DKKL1,
ZNF767P, SKAP2, SLIT3, ICOS, RNASEL, HLA-DPB1, PXK, NPAS3, PLEK, PVT1, ARHGAP31, CD40, SPATA2, MPV17L2, CLECL1, CD226, MERTK, COL25A1, THADA, PCDH7, C6orf15, NCKAP5, ADAD1, JAM3, NKAIN2,
UBASH3A, CACNB2, CIMAP1B, BATF, SLC15A2, PAX3, IL7R, OPN1SW, ZFP90, LOC100506047, MLANA, PIGU, SLC44A4, FRMD4A, RBMS3, IL17REL, MACIR, FAM107A, AGBL1, GRM7, USP8, PDLIM5, ALPK2, RPS6KB1, CASC15,
ROBO2, MANBA, ZBTB46, DYSF, EVA1A, HS6ST3, PRRC2A, CHODL, NR5A2, TIAM1, TYR, HSPA1L, DOCK2, WHR1, ERBB4, EPS15L1, MGAT5, NRG1, SKIC2, HCG22, HACE1, PRKRA, KCNMB2, BAK1, CNTN6,
HAPLN1, SMAD3, SPEF2, LOC100294145, PTPRT, C14orf93, NELFE, SAE1, CPNE4, GRIK4, CRACD, SORBS2, SUMF1, ZNF618, PTGER3, MSH5, DSCAML1, MPHOSPH9, MYNN, SNHG28, TMEM39A, KSR2, CLSTN2, SYK, FMN1,
GPC5, VAV2, PVR, KIF21B, GRB10, ARHGEF10, ZNF433, GABBR1, LOC643542, NTN1, LOC338667, RNF43, CYRIA, TRIM31, PROM1, PDZD2, KANK1, ABCA4, IRF6, MUCL3, LINC01551, PDZRN4, ASAP1, NDFIP1, PADI6,
LEKR1, DNAJB11, DLEU7, CTBP2, RAPGEF5, FCRL3, RELN, RPL5, RREB1, NRXN1, PRKG1, LINC03122, NELL1, CTNNA2, MOG, TRIM2, CHST12, PLCL2, NLRP11, EGFL6, C1GALT1, CARMIL1, EXOC2, SLC24A3, MAP3K7CL,
PAK5, TOGARAM2, TLL1, NKAIN3, TENM2, YWHAG, MET, AXDND1, TG, RPS6KA2, SHTN1, HSF5, POLR1HASP, KPNB1, IL12A, LOC100506023, RYR2, DLGAP1, GPR75-ASB3, EDA, VTI1A, POPDC3, SAMD12, POU2F3, UTP25,
IMMP2L, HSDL1, ETV6, CDH18, DIPK1A, ELMO1, PBX1, TRIM10, HDAC9, IGF2R, SDCBP2, NXN, ABCB5, ACOXL, CLPTM1L, PSCA, TBC1D4, CLDN14, PLPPR5, RNF213, PARD3B, TNKS, EFNA5, EEFSEC, APBB1IP,
MCTP2, CNDP2, NLGN1, DGKQ, DPPA2, PKIA, HEMK1, MAML3, CCHCR1, CYFIP1, GATC, ALDH1A2, ITGA8, HSD17B2, CD300A, SLC22A3, NDUFA10, POU2AF3, ZNF423, NSD1, CASK, COL27A1, EMBP1, PTPRD, PARD3,
NPHS2, DENND1A, ERG, TGFBR3, LRRC4C, PSORS1C2, ANKRD26P3, LMTK2, GALNT17, STX8, E2F5, MAGEB10, TNP2, MACROD2, TRAPPC9, LOC388210, CACNA2D1, CPVL, MUC22, PTCHD1-AS, CPE, ARHGEF12, CADM2, MUC21, SYN3,
PLA2G6, TNFRSF19, FARP2, ZBTB20, AACS, MAST4, RIN2, BABAM2, GRID1, ARHGEF3, TRIM26, ASB3, ZFHX3, LSP1, DNAAF4, LRP1B, A2ML1, MVB12B, EPB41L4A, PLXNA2, OSBP2, NCF4, IL6, EPHA6, SFSWAP,
LOC158435, RPS6KA1, ARHGAP17, TANC2, PPP3CA, ZFP69, SYT14, IL7, RAB3B, BMP6, HNRNPLL, RRP1B, ALK, LOC284294, ARMC9, GFI1, GLT6D1, KDM4C, TSPAN16, IRAK2, GIMAP1-GIMAP5, NOL10, TENM4, CENPM, AGPAT1,
GPR39, RSPO2, PAX7, NAALADL2, C1QB, SBNO1, EHBP1, TRAF3IP3, SUSD3, CADPS2, FBXO32, HPGDS, LYZL2, DNM3, LRRK1, MAGI2, UNC5B, MECOM, CDH1, PHLDB1, LINGO2, ICAM3, MYOM2, CACNA2D3, DOCK8,
PLXDC2, CDH11, TTYH2, RNF146, ASTN2, SRGAP3, IL12RB2, ADTRP, TMTC2, EML6, ITGA9, ABCG2, WDR4, NDUFV3, MAP1LC3B2, COL1A1, TAFA1, DAAM2, GLI2, SKA2, CLEC5A, CDKN3, GABRP, PIP5K1B, MT1A,
ST18, IFFO2, MXD1, HDGFL3, DIAPH1, CEBPE, ADAMTS3, RAB3C, CUBN, CYB5B, MRPL47, NDUFB5, ACTL6A, LOC440600, TTLL12, MTAP, ZNF230, MDH1B, KLRB1, TNRC6B, SEMA4D, AGK, ARHGAP29, ATXN7L1, DENND11,
DSCAM, EDAR, HS3ST4, SH3BP4, SCUBE1, TXNDC16, ADGRE1, STK39, EPHA3, MPPED2, ENTPD6, TGM5, BIRC5, FILIP1L, ACTA2, ZIC2, BLTP3A, LINC00299, COL8A1, EIPR1, TTC27, BIVM, CDK1, SIDT1, BOC,
NT5DC1, FBXO38, WDR73, TIMP2, CTDSPL, THSD4, AAMP, LBP, ABCC4, UCK2, ARHGAP8, GLI3, BEST3, OTOF, LINC00486, CES4A, RUNDC1, ACTN2, UHRF2, ACOT12, KCNE4, PCDH9, ELF4, PAK1, PKHD1,
CEP15, LTBP1, ALCAM, CPEB1, ACTN1, ST20, CRHR1, IL17D, RASGRF2, ERC2, ROCK1P1, DYM, TBC1D1, NXPH1, TCP11L1, MTUS1, ARHGAP27P1, KCNK10, PLEKHM1P1, TTR, SDCCAG8, CHST9, ERGIC1, CAMTA1, TSLP,
KCNJ16, PSMA8, ETNK2, SCN2A, SLC25A10, ZNF579, CADM1, TGIF1, CCDC38, SYT17, KLHL1, VAT1, NTRK2, FBN1, CAV2, HYCC1, LOC100132731, ATXN3, NPAP1, CCDC13, KDM4B, CLIC6, PAX5, GFPT2, SNED1,
PHF21A, SCN9A, PVALB, ABCA1, MYO16, PPM1E, RAD51C, CHD1L, SPATA22, GPN1, APBB2, IL1RAP, KCNH1, MTMR4, THSD7B, TSPAN9, IQSEC1, FOXA1, CHUK, LONP2, HS6ST2, HLA-DOA, FAM135B, CDH13, SMURF2,
HCN1, PIK3C2G, BMPER, UST, MAP2, RSPH4A, CFAP299, STARD8, HS3ST3A1, FRMD3, C3orf52, FER1L5, PRKCQ, CACNA2D4, CYLD, RNF150, PRSS23, OR5AR1, PARD6B, PRRT3, CNTNAP2, SMCO4, PRTG, PPP2R5C, TCF20,
DEGS2, NCOR2, ATAD3B, CACNA1D, SLC8A1, APOL3, GRIN2B, MRC2, TRAPPC11, RGS6, OR8U3, MAP3K9, TRIO, ZHX3, CDHR1, GABBR2, ALG14, KLHL26, NINJ2, LVRN, SYNE1, ANKRD18CP, USP31, MBTPS1, LAMA1,
FANCE, A1CF, NTNG1, ERBB2, GRM4, FAM227B, TSHR, SEC16A, LUZP2, RBM20, PDE3B, TCP11L2, GPR137C, AK9, SLC24A4, FGFBP1, ZNF608, FHOD3, MUC12, OFCC1, PCDH15, TKT, NFRKB, MUSK, LINC00536,
PPP4R4, FRYL, PALLD, GRM5, PLEKHH1, NOL4, KALRN, PRKAG2, ANK3, ENO4, OR9G1, HCG9, TMC3, LINC00578, PRICKLE1, PLCG1, SCG5, SLC35D1, MTSS1, GFRA1, NCOA2, SMTNL2, CLRN3, CLYBL, SKINT1L,
PMM2, SPOCK3, TIMM44, MUC4, DLG2, KIF6, PID1, CEMIP, HSP90AB1, ARHGEF33, PLLP, SULF1, ITGAV, SUGP2, SMARCA2, PTPRM, OLFML2B, EVL, DLC1, TP63, GIPC3, ULK4, CYP4Z1, DLG1, BRINP3,
MSX2, KREMEN1, PDE10A, PLXNA4, ANXA6, SCN10A, PPM1H, SPACA3, SECISBP2L, RNF44, RUNX3, PIK3R5, LIMCH1, SCARA5, SHROOM3, SGMS1, SAP30BP, PDGFRB, CDK13, ZNF385B, MIR31HG, PHLDB2, TAS2R19, THRB, KCNE1,
SLC35F4, RFX1, DIRC3, ENPP6, RBFOX3, SLC6A3, WDR46, LRRK2, ITPRID1, NFIB, PDE8B, NDST4, IGSF11, CCNY, OR8K1, PDE1C, BRCA1, CDH12, NTRK3, ASIC2, PHF1, MROH2A, PREPL, SHC4, DTX3L,
ABI3BP, SGSM2, FBXL17, CDYL, LOC100132891, EXPH5, FAXC, LARP1, FLT4, UBQLN1, INPP5E, FRMD4B, TARS3, APOLD1, APBA1, TTL, GLP1R, NRXN3, WDR11, FAM187B, PON2, AASS, ENDOD1, ZBTB24, THBS4,
SPOCD1, MAP2K5, DNAH11, FAM178B, HFE, KCNIP1, HIPK3, PRR16, ZNF839, TMEFF2, SIGLEC1, LRFN2, CNGB3, SPOCK1, ECSIT, ZMYND8, HABP2, DOK5, SAMSN1, USP45, ZFP57, TBC1D10C, HDAC4, THEM5, PTGFR,
AXIN1, SUGCT, COLEC12, TRIM37, FUT2, DPYD, N4BP1, OXR1, LOC100506274, P2RX4, PRKCB, ARHGEF18, MINK1, GRHL3, PACRG, TGM6, DOCK4, SLC2A5, PLPP4, CCDC81, HS6ST1, HSD11B1, FAT1, APPL1, FAM162A,
C1S, FMN2, OSBPL3, ANXA10, RASGRP3, LOC284395, PLEKHH2, EXT2, KCNH7, ASCC3, FRMD1, ITPKB, KCNQ1, LRRIQ3, CHRM5, CIDEA, FSTL4, SYNGR1, ZNF831, LOC285768, CDC50CP, C1orf198, WWOX, NCAM1, FMO5,
TEAD1, MMP16, HIVEP3, SH3GL3, LILRB2, MAPRE2, PKIB, APP, MYO3B, FAM124A, ARHGEF26-AS1, LOC100505940, MYO5B, UNQ6494, GABRB2, WDR33, CYP2J2, LINC02898, ZNF366, RRP1, LARP4B, SLC25A32, NBR2, RASGEF1C, KIAA1549,
DAB1, SEZ6L, NBR1, MUC20, H4C8, SMAP2, KATNBL1, NUGGC, SNX8, RYR1, TBXAS1, SSBP3, AGPAT3, CDYL2, CSTF3, SCHIP1, NEDD9, EPHB2, KCNA5, TNIP3, CREB5, ATP2B2, MTX2, SPATS2L, PDGFD,
TOP1, MATR3, AUTS2, MRPL13, AP4S1, PRUNE2, CEP128, LINC00518, NOX4, XYLT1, SPNS3, KIF26B, ABTB2, ADAM33, HPSE2, PLS1, CD36, CCDC150, LOC400794, LRRC32, MTA1, LSM4, IKBKE, TNFRSF8, NEGR1,
NRG3, CCDC172, MCF2L2, TMEM123, DGKG, MGAM, PPP2R5E, BARX1, SMOC1, SMG6, NALCN, FFAR4, AVEN, ROS1, ZNF638, WWC3, SGCG, CABIN1, PDE6C, DHX32, IFI35, RORA, NALF1, C10orf105, FANK1,
WDR1, TMCO4, RPL27, TLL2, GALNT18, TTC7A, DGKB, BCL2, CAMK1D, FLJ45831, SPOP, LHCGR, TRABD, RBMS1, SRR, PDE4B, SLC36A1, MDGA2, EML1, C14orf132, F2RL2, SLC22A1, SIM2, ATP10B, DTD1,
ZDHHC21, CRIM1, LMBR1, RND2, GAREM1, MGMT, MTMR3, BDKRB1, ITPR2, TBC1D26, SWAP70, CHMP4C, STK32C, LRRC8D, PTPRG, CHAMP1, MEIS2, KIRREL3, CNTN4, ARHGEF5, PRPSAP2, TRAF3IP2, HSPA13, ITFG1, HYDIN,
LOC100507391, BTN2A1, HEG1, WNT9A, AHNAK, ZNF530, PARL, BCAT1, ZCCHC17, SLC7A7, ADGRB2, SEC23B, SGIP1, ADCY10, SHANK3, PIGW, SLC15A1, MTPAP, ZNF385D, SYNPR, EFCAB6, LATS2, GUCY1A1, MARCHF1, ABCA9,
ADORA1, ATP6V0A4, ATP6V1G2-DDX39B, LOC100505478, GABRG3, TTC39B, LSAMP, KCNB2, FAM169BP, DEPDC7, SCLT1, DISC1, CYP4F2, SLC25A21, SPMIP7

Gene set: abnormality of head or neck
An abnormality of head and neck. (Human Phenotype Ontology, HP_0000152)
Link: http://jjwanglab.org/gwasdb/gwasdb2/gwasdb2/go_trait/HP:0000152
